Organism: Homo sapiens
Source: ENCORI (starBase), predicted sites supported by Argonaute CLIP-seq

Targets (400):
UBA6, ZFHX4, BMAL2, CNOT6L, RNF152, ENY2, IGDCC4, CNOT6, KPNA3, SLC10A7, NIPBL, EMCN, TENT2, PPWD1, PIKFYVE, STIM2, PRTG, WASHC4, DNAJA1, ZBTB44, VPS36, BBX, PPP2CA, RARS1, NUP160,
BMI1, SMCHD1, ZNF281, PSEN1, ATXN3, SNX24, TWSG1, SPIN1, STK17B, E2F3, ATP11C, KLF12, PIK3R1, DNMT3A, FMR1, BRD3, USP7, MMGT1, BTG2, DYRK1A, CLOCK, BRCC3, SIRT1, ARHGAP20, VEZF1,
CYBRD1, DENND1B, PDIK1L, STAG1, CREBRF, SPIN4, OTUD4, SATB1, NID1, CAMSAP1, ELAPOR2, MACIR, SMARCA2, RALGPS2, SAMD4A, EMC4, ACADSB, CEP97, VTI1B, LEPR, CBX5, BACH1, GABRA4, MRGBP, JCAD,
ESRRG, PANK3, LOX, RNF38, SEC23A, SNX16, GPM6A, VPS13A, IVNS1ABP, CLCN6, C5orf22, APAF1, TMEM178B, DDI2, TMEM248, UBQLN2, CALU, MAML1, HELZ, USO1, USP38, APP, DCUN1D4, RNF182, ANTXR1,
LATS2, LGR4, SLC7A11, UBN2, TMEM184B, TBC1D9, BAZ1B, NME5, TTL, TSPAN13, PDHX, ELK4, TMEM106B, NLK, TNPO1, HARS2, AFDN, ACTN4, AP3D1, SRGN, ABTB2, ZDHHC21, ATL3, APPBP2, MEX3B,
ZNF148, ATP11B, MRPL42, AP1AR, CPOX, DCUN1D1, CPSF2, LDB2, ZBTB38, SERTAD2, MTRR, TMEM68, ZNF367, RHOA, TMED5, RNF19A, RAB5A, FHIP2A, EPHA7, UHRF2, DCP2, ANKRD50, SRSF11, TCERG1, RIT1,
GATAD2B, NSUN3, PSMA1, EMP1, N4BP2, XPO1, PRPF40A, MAP3K20, CADM2, HSD17B12, MPZL1, LMAN1, SLC38A2, PPP4R4, ZNF770, ZBED6, NEK7, TMF1, MEGF9, LIFR, PTPN12, IRS2, CENPQ, RNF145, GNAQ,
PUM2, AC018523.2, CGGBP1, IPO8, HNRNPR, PDE4D, IRS4, TMX1, PTPRD, HNRNPH2, MAP3K21, APLP2, ZNF260, ODF2L, RUNX1T1, ATRNL1, PCNX1, PGRMC1, SOCS4, AFTPH, MRPS18C, STXBP3, SELENOI, ARID2, NOTCH2,
PLPP3, EVI5, RNF217, ABT1, ZEB2, TM9SF3, COPB1, CEP72, RNF220, SETD2, NPEPPS, NHLRC2, ABCG2, CALB2, AKT3, RGS5, MTMR10, PDE1C, ZMAT3, SGMS2, TMEM263, CEP78, CD47, QKI, MOB1B,
SGK3, AZIN1, CNTNAP4, ADAMTS5, SLC6A6, PRLR, SYT4, SECISBP2L, CTTN, FOSL2, SLITRK4, YTHDC1, MBNL3, TM4SF1, SLC30A7, ANXA4, TCF4, ZNF780A, CHCHD7, MSH6, ARF4, NFAT5, SLC5A3, ZNF567, FCHO2,
ATP8B1, CCNT2, YTHDC2, PAQR3, MAP1B, NQO1, LONRF2, ZNF200, TXLNG, TBL1XR1, TFPI, SP3, CELF1, PRKAA2, VAPA, SAP18, MEST, PRKAA1, MAP4K3, NFATC3, RNF44, ZBTB10, RPL17-C18orf32, HCN1, HIPK1,
NR2F2, ZNF711, BAG5, FYRD1, ARK2N, DESI2, ZMYND11, ASTN1, GFPT1, CHERP, VSTM2A, ARID1A, CAAP1, C18orf32, GCA, PTPRK, TENT5A, CTDSPL2, WDR36, MTMR3, RFX3, FAM13A, RAB4A, RPS6KB1, PHLPP1,
CPSF6, SERBP1, CAMSAP2, MTMR12, ZNF365, CHKA, NETO2, POLR2K, SWAP70, SP1, DOCK4, JMJD1C, CYP51A1, CLASP2, APPL1, ABRACL, ZDHHC2, MOSMO, ZC3H12C, ZFP36L2, STK35, RDX, PAH, HSPA13, RIN2,
DYRK2, RAB11FIP2, TOPORS, SFMBT1, PPM1A, TOMM70, SREK1, RP2, RAB18, CPE, PM20D2, EFCAB14, PCMTD2, AMD1, CLCN3, SLC46A3, GDA, ASCC3, SEMA3C, MMP16, MYO1B, IDI1, NALCN, ACTN1, NRP2,
MPZL2, TMEM87B, SINHCAF, BOD1L1, ZNF217, NAA15, LNPEP, DRAM2, PRDX1, SPOCK3, HECW2, ASAP2, RBMS1, TAC1, LCOR, STYX, RORA, SMAD7, REPS2, ZC3H11A, TRIM33, AMIGO2, NAMPT, MOB3B, ACTL6A,
CDK6, EPHA3, PDXK, NPNT, AHR, MRPL19, PICALM, DNAJC19, CARNMT1, IMPA1, CLDN11, RPS6KA3, BRWD1, TRIM36, POLR1B, SETD7, TAF1, LEMD3, SMIM13, FOXK1, GPR176, UBE2Q1, XPR1, CSRNP3, STRAP

microRNA: hsa-miR-154-3p
